Set: synaptic transmission, glutamatergic (GO:0035249)
Species: Drosophila melanogaster
Database: FlyEnrichr library GO Biological Process GeneRIF Predicted zscore
Set type: genes predicted for the term from their co-expression with genes already linked to it

Genes (141):
- 14-3-3zeta (14-3-3zeta)
- pum (pumilio)
- Galphao (G protein alpha subunit o)
- Hr3 (Hormone receptor 3)
- 5-HT1A (5-hydroxytryptamine (serotonin) receptor 1A)
- alphaSnap (alpha Soluble NSF attachment protein)
- lap (like-AP180)
- Lar (Leukocyte-antigen-related-like)
- Pdp1 (PAR-domain protein 1)
- fred (friend of echinoid)
- aPKC (atypical protein kinase C)
- Pde6 (Phosphodiesterase 6)
- tow (target of wingless)
- stmA (stambha A)
- dlg1 (discs large 1)
- Pvf3 (PDGF- and VEGF-related factor 3)
- Ggamma1 (G protein gamma subunit 1)
- Lrp4 (LDL receptor related protein 4)
- 5-HT2B (5-hydroxytryptamine (serotonin) receptor 2B)
- Alk (Anaplastic lymphoma kinase)
- 5-HT7 (5-hydroxytryptamine (serotonin) receptor 7)
- nSyb (neuronal Synaptobrevin)
- EndoA (Endophilin A)
- rut (rutabaga)
- Shal (Shaker cognate l)
- eIF4EHP (eukaryotic translation initiation factor 4E homologous protein)
- toy (twin of eyeless)
- Syx1A (Syntaxin 1A)
- Tace (tace)
- unc-13 (unc-13)
- Cds (CDP-diacylglycerol synthase)
- cpo (couch potato)
- AGO1 (Argonaute-1)
- brp (bruchpilot)
- cpx (complexin)
- Ace (Acetylcholine esterase)
- ctp (cut up)
- Atg1 (Autophagy-related 1)
- bchs (blue cheese)
- Appl (beta amyloid protein precursor-like)
- Nlg2 (Neuroligin 2)
- Syt4 (Synaptotagmin 4)
- Octalpha2R (alpha2-adrenergic-like octopamine receptor)
- sky (skywalker)
- Lis-1 (Lissencephaly-1)
- CASK (CASK)
- Fife (fife)
- 2mit (2mit)
- sdt (stardust)
- ey (eyeless)
- Hs3st-B (Heparan sulfate 3-O sulfotransferase-B)
- ps (pasilla)
- tutl (turtle)
- Hs3st-A (Heparan sulfate 3-O sulfotransferase-A)
- qvr (quiver)
- cmpy (crimpy)
- Ae2 (Anion exchanger 2)
- EndoB (Endophilin B)
- FMRFaR (FMRFamide Receptor)
- Eip93F (Ecdysone-induced protein 93F)
- Syn (Synapsin)
- Schip1 (Schwannomin interacting protein 1)
- Tusp (tusp)
- Nlg3 (Neuroligin 3)
- shi (shibire)
- tau (tau)
- Dh44-R1 (Diuretic hormone 44 receptor 1)
- Klp68D (Kinesin-like protein at 68D)
- Atpalpha (Na pump alpha subunit)
- csw (corkscrew)
- Actbeta (Activin-beta)
- rg (rugose)
- RabX4 (RabX4)
- nwk (nervous wreck)
- Nep3 (Neprilysin 3)
- Eph (Eph receptor tyrosine kinase)
- chn (charlatan)
- comt (comatose)
- Zyx (Zyxin)
- Gfrl (Glial cell line-derived neurotrophic family receptor-like)
- Pur-alpha (Purine-rich binding protein-alpha)
- Nrx-1 (Neurexin 1)
- mei-P26 (meiotic P26)
- Cadps (Calcium-dependent secretion activator)
- pan (pangolin)
- TkR86C (Tachykinin-like receptor at 86C)
- sNPF (short neuropeptide F precursor)
- dnc (dunce)
- sr (stripe)
- elav (embryonic lethal abnormal vision)
- Rbp (RIM-binding protein)
- Klp64D (Kinesin-like protein at 64D)
- pre-mod(mdg4)-AD (pre-mod(mdg4)-AD)
- Dscam2 (Down syndrome cell adhesion molecule 2)
- hook (hook)
- Snap25 (Synaptosomal-associated protein 25kDa)
- Rab3 (Rab3)
- Syt1 (Synaptotagmin 1)
- Dap160 (Dynamin associated protein 160)
- Dop1R1 (Dopamine 1-like receptor 1)
- Nf1 (Neurofibromin 1)
- futsch (futsch)
- shakB (shaking B)
- Pka-C1 (Protein kinase, cAMP-dependent, catalytic subunit 1)
- Ten-a (Tenascin accessory)
- Cow (Carrier of Wingless)
- beat-Ia (beaten path Ia)
- Drep3 (DNA fragmentation factor-related protein 3)
- Rh7 (Rhodopsin 7)
- ths (thisbe)
- Tob (Transducer of ERBB2)
- miple1 (midkine and pleiotrophin 1)
- unc-104 (uncoordinated-104)
- fwe (flower)
- PIP4K (Phosphatidylinositol 5-phosphate 4-kinase)
- pHCl-1 (pH-sensitive chloride channel 1)
- Sxl (Sex lethal)
- Sh (Shaker)
- Oamb (Octopamine receptor in mushroom bodies)
- slgA (sluggish A)
- Drep4 (DNA fragmentation factor-related protein 4)
- robo3 (roundabout 3)
- Plc21C (Phospholipase C at 21C)
- rl (rolled)
- Suv3 (Suv3 helicase)
- jeb (jelly belly)
- side (sidestep)
- mGluR (metabotropic Glutamate Receptor)
- unc79 (uncoordinated 79)
- Rbfox1 (RNA-binding Fox protein 1)
- Sema1a (Semaphorin 1a)
- rdgB (retinal degeneration B)
- inaE (inactivation no afterpotential E)
- DopEcR (Dopamine/Ecdysteroid receptor)
- Galphaq (G protein alpha subunit q)
- Ddc (Dopa decarboxylase)
- shep (alan shepard)
- Aplip1 (APPL-interacting protein 1)
- CaMKII (Calcium/calmodulin-dependent protein kinase II)
- RhoGAPp190 (Rho GTPase activating protein p190)
- Dop1R2 (Dopamine 1-like receptor 2)
